patched binding
Danio rerio, Gene Ontology annotations

Binding to a patched (ptc) protein, a receptor for hedgehog proteins.

Identifier: GO:0005113
Synonyms: ptc binding
Parent terms: is a signaling receptor binding
Aspect: molecular function
Evidence codes: IBA biological aspect of ancestor; ISS sequence or structural similarity

Genes annotated directly (4):
- ihhb (Indian hedgehog signaling molecule b): enables, ISS; IBA
- shha (sonic hedgehog signaling molecule a): enables, IBA
- shhb (sonic hedgehog signaling molecule b): enables, IBA
- smo (smoothened, frizzled class receptor): enables, IBA
